Disease: autosomal recessive mendelian susceptibility to mycobacterial diseases due to complete RORgamma receptor deficiency
Species: Homo sapiens
Database: GenCC gene-disease validity submissions
Identifier: MONDO:0014710

Genes (1):
- RORC (RAR related orphan receptor C): moderate (autosomal recessive, Ambry Genetics); strong (autosomal recessive, Labcorp Genetics (formerly Invitae)) PMID:9881970 PMID:26160376; supportive (autosomal recessive, Orphanet) PMID:26160376; strong (autosomal recessive, PanelApp Australia) PMID:26160376 PMID:32960152
